histone H2AQ104 methyltransferase activity
Caenorhabditis elegans, Gene Ontology annotations

Catalysis of the reaction: L-glutamine(104)-[histone H2A] + S-adenosyl-L-methionine = N(5)-methyl-L-glutamine(104)-[histone H2A] + S-adenosyl-L-homocysteine + H+. Note that this corresponds to Q105 in yeast.

Identifier: GO:1990259
Synonyms: histone glutamine methylase activity; histone glutamine methyltransferase activity; histone-glutamine methyltransferase activity; histone-glutamine N-methyltransferase activity
Parent terms: is a protein-glutamine N-methyltransferase activity; is a histone H2A methyltransferase activity
Aspect: molecular function
Evidence codes: IBA biological aspect of ancestor

Genes annotated directly (1):
- fib-1 (rRNA 2'-O-methyltransferase fibrillarin): enables, IBA
